# negative regulation of autophagosome assembly

Organism: Sus scrofa
Source: Gene Ontology annotations
Aspect: biological process
Evidence codes: IBA biological aspect of ancestor; IEA electronic annotation

Any process that stops, prevents or reduces the frequency, rate or extent of autophagosome assembly.

Genes annotated directly (3):
- MTM1 (myotubularin 1): involved in, IBA
- TMEM39A (transmembrane protein 39A): involved in, IBA; IEA
- PHF23 (PHD finger protein 23): involved in, IBA; IEA

Genes annotated directly: involved in, IEA (6):
- FEZ1 (fasciculation and elongation protein zeta 1)
- FEZ2 (fasciculation and elongation protein zeta 2)
- LRRK2 (leucine rich repeat kinase 2)
- NUPR1 (nuclear protein 1, transcriptional regulator)
- PINK1 (PTEN induced kinase 1)
- SMCR8 (SMCR8-C9orf72 complex subunit)

Identifier: GO:1902902
Synonyms: down regulation of autophagic vacuole assembly; down regulation of autophagosome biosynthesis; down regulation of autophagosome formation; down-regulation of autophagic vacuole assembly; down-regulation of autophagosome biosynthesis; down-regulation of autophagosome formation
Parent terms: is a negative regulation of macroautophagy; is a negative regulation of organelle assembly; is a regulation of autophagosome assembly
Regulates: negatively regulates autophagosome assembly
